LHX2 (LIM homeobox 2)
Homo sapiens, ChEA3 tissue library, adipose

Content: genes co-expressed with the factor in samples of this tissue

Co-expressed genes (300):
AC012501.3 LAMP5 SLC25A24P1 CNIH2 SYT13 RFPL1 FSTL5 LYPD8 OR51B5 GAD1 RP11-145E5.5 RP11-58C22.1 TRIM31 DUXAP8 SMURF2P1 RP11-425L10.1 EVX1 NDP RP11-157L3.6 ANKRD18CP RP11-55J15.2 DMBT1 RP11-404P21.9 CTD-2666L21.1 ZCCHC12
RP11-481L19.3 PDE4DIPP4 AC007389.1 DDN UPK1A CDIPTOSP AC092835.2 KCNJ4 OR6F1 RPSAP41 RP11-330M2.4 DASS-23B5.1 HNRNPA1P7 KRTAP5-2 LRRC74BNL CDX1 RP4-614O4.11 RP11-123K3.4 CEACAM20 LCT CTD-2313N18.7 KCNK4 CLVS2 RP11-343C2.7 ENPP7P3
PYY AC007272.3 PFN1P3 HCG22 CPLX3 GLUD1P6 DEFB109B AF001550.9 ALPI FAM25A PPP1R2P1 ALPP CYP4A26P RP11-77K12.5 AC144568.4 SERTM2 C3orf85 SPINK7 SRP54-AS1 GRM5 CTC-295J13.3 RP3-465N24.5 SLC39A12 UGT2B17 APOA4
RP11-697N18.3 LINC00674 OR52H2P CCL27 RP11-474N8.9 CCDC192 RP11-403I13.9 DPPA2P4 FAM3D RP11-15B24.3 CALML3 RP11-403I13.4 RP11-672F9.1 CYP4A27P UBE2L2 GPR79P RP11-84A14.6 MRPL42P4 SIGLEC22P MGAM2 ENPP7P4 RP11-885B4.2 RP11-433C9.3 MRPL35P3 ZNF705A
PFN1P4 CEP164P1 RP11-613H2.1 CTD-2285G11.1 RP11-303G3.6 RAB40AL MIPEPP3 YTHDF3 AC016582.2 ANTXRLP1 COX7BP2 RP11-343C2.9 AC004381.8 RPS21P4 PYY2 RP11-23J9.6 RP11-193F5.4 RP11-727A23.1 LGALS9DP RP11-605P22.1 RP11-382B18.5 PFN1P6 GLUD1P2 RP11-6B6.3 DEFB109A
RFPL2 TRGV1 CTD-2547E10.6 KCNJ10 RP11-403F21.4 NR2E3 IFITM4P CHRM1 INHCAP RP1-37E16.12 RP11-508N22.9 RP11-586K12.13 EEF1DP2 CFAP47 CTD-2207L17.1 SI PARP4P3 AC000095.12 RP11-392E22.5 XX-FW81066F1.2 MS4A15 CA7 RP11-23J9.7 RP13-210D15.4 ZP3RP
HMGN2P38 FAM86FP FAM25BP LDC1P LRRC7 LA16C-60H5.7 SPTLC1P1 RP3-391O22.3 HSFY2 CDH9 AC005779.2 KRT18P12 DEFA6 CSPG4P5 TMEM238L AC025263.3 PGBD4P3 BRINP3 RP11-402G3.5 NBPF5P RPS10P14 LY6D GIMD1 CTXN2 RP11-157F24.1
RP11-795F19.5 ENPP7P1 ACSM4 CATSPERZ RP11-848G14.2 RP11-454P7.3 CCDC196 UGT2B7 ARSLP1 RP11-401E9.3 DEFB131A SERPINA15P BMS1P7 RP11-204M4.2 AP005242.1 UBE2Q2P6 RP11-402G3.3 MRPS31P4 RP11-1223D19.2 TDH RP11-741G21.1 PTMAP4 LMAN1L AC007228.8 RP11-1223D19.1
CLCA4 RP11-307N16.6 ACMSD GLYCAM1 VPS11 ANKRD62P1 DEFB109D RP11-64D22.5 ZNRF2P2 SMIM2 RP13-210D15.9 RP11-407P15.1 ACSM5P1 AC055876.1 CCDC150P1 RP11-96L14.7 PTP4A1P6 OR2A4 SPDYE18 CD99P1 RNY4P13 SYT16 RNASE3 RPL7P42 RP5-937E21.8
PRSS51 TMEM61 AGAP13P RP11-119D9.4 ANKFN1 RPL13P6 RUNDC3A SCAMP1 ANOS2P RNASE7 SLC17A6 HMGN2P27 RP11-12A20.4 TRIM26BP PPP1R2 NUS1P2 DUXAP9 RP11-763B22.3 RP3-511B24.5 STRIP1 CTNNA2 PTCHD3P1 RP11-340E6.1 CCDC175 AC009120.3
H3P4 RP11-74C1.2 RP11-119J18.1 CKS1BP7 RP11-104G3.2 ZBTB45P1 RP11-213G2.1 BMS1P4 GCSHP3 RP11-113C12.4 AC073464.7 TMEM191B ZNF705EP RPL23AP53 FAM91A3P CH17-270A2.2 ATE1OSP RP11-248C1.3 HMGB3P20 PPP1R2P4 BMS1P17 FAM187B2P BMS1P22 BP-2171C21.2 RPL23AP11
RAB3A RP11-496I2.5 RP11-553K23.2 WASHC2FP GJA9 KCNQ2 RPL23AP34 ACKR5 RP11-505K9.4 ERLEC1P1 KHDRBS2 GPR61 ZCCHC18 MBL3P RP4-533D7.3 RP11-262H14.11 RPL23AP64 OR8T1P RP11-686G8.1 RP11-111F5.5 UBE2Q2P11 KDM8 RSU1P2 MAG RBFOX1
